# desiccation resistance: increased

Organism: Saccharomyces cerevisiae S288C
Source: Saccharomyces Genome Database phenotype annotations

The level of resistance to air-drying or desiccation stress.

Genes whose perturbation gives this phenotype (50):
- ATH1 (alpha,alpha-trehalase ATH1): null, classical genetics, glucose (2%), increased survival after dehydration during the diauxic lag phase and the respiratory growth phase;  PMID:8633854
- BMH1 (14-3-3 family protein BMH1): null, classical genetics, exponential phase cells subject to desiccation, increased survival after drying, relative to wildtype PMID:20963216; null, classical genetics, mutants grown to post-diauxic phase and then subject to desi, increased survival after drying, relative to wildtype PMID:20963216
- BRX1 (ribosome biogenesis protein BRX1): conditional, classical genetics, elevated temperature (33°C) PMID:23171550
- CRS1 (cysteine--tRNA ligase): conditional, classical genetics, elevated temperature (33°C) PMID:23171550
- DBP9 (ATP-dependent DNA/RNA helicase): conditional, classical genetics, elevated temperature (33°C) PMID:23171550
- DRS1 (putative ATP-dependent RNA helicase): conditional, classical genetics, elevated temperature (33°C) PMID:23171550
- FCF1 (rRNA-processing protein FCF1): conditional, classical genetics, elevated temperature (33°C) PMID:23171550
- GRE1 (Gre1p): overexpression, classical genetics PMID:22442684
- GRX5 (monothiol glutaredoxin GRX5): overexpression, classical genetics, at least 40% higher viability the controls after dehydration stress PMID:22181064
- IPI1 (Ipi1p): conditional, classical genetics, elevated temperature (33°C) PMID:23171550
- IPI3 (chromatin-binding/pre-rRNA-processing protein IPI3): conditional, classical genetics, elevated temperature (33°C) PMID:23171550
- MAK11 (Mak11p): conditional, classical genetics, elevated temperature (33°C) PMID:23171550
- MAK16 (ribosome biosynthesis protein MAK16): conditional, classical genetics, elevated temperature (33°C) PMID:23171550
- MAK5 (ATP-dependent RNA helicase): conditional, classical genetics, elevated temperature (33°C) PMID:23171550
- MBP1 (transcription factor MBP1): null, classical genetics, mutants grown to post-diauxic phase and then subject to desi, increased survival after drying, relative to wildtype PMID:20963216
- NOB1 (rRNA-binding endoribonuclease): conditional, classical genetics, elevated temperature (33°C) PMID:23171550
- NOC2 (mRNA-binding ribosome synthesis protein NOC2): conditional, classical genetics, elevated temperature (33°C) PMID:23171550
- NOC3 (Noc3p): conditional, classical genetics, elevated temperature (33°C) PMID:23171550
- NOC4 (ribosome biosynthesis protein NOC4): conditional, classical genetics, elevated temperature (33°C) PMID:23171550
- NOP14 (snoRNA-binding rRNA-processing protein NOP14): conditional, classical genetics, elevated temperature (33°C) PMID:23171550
- NOP6 (Nop6p): null, classical genetics, mutants grown to post-diauxic phase and then subject to desi, increased survival after drying, relative to wildtype PMID:20963216; overexpression, classical genetics PMID:22442684
- NOP8 (Nop8p): conditional, classical genetics, elevated temperature (33°C) PMID:23171550
- NOP9 (RNA-binding RNA processing protein NOP9): conditional, classical genetics, elevated temperature (33°C) PMID:23171550
- NSA1 (ribosome biosynthesis protein NSA1): conditional, classical genetics, elevated temperature (33°C) PMID:23171550
- NTH1 (alpha,alpha-trehalase NTH1): null, classical genetics, mutant survives long-term (180 days) desiccation much better than wild type PMID:25456447
- PUT1 (proline dehydrogenase): null, classical genetics, 2 to 5-fold increase in survival rates relative to wt following desiccation for 4 days; similar resu PMID:10689174; reduction of function, classical genetics, increased cell survival relative to wt after dehydration for 12-48 hours PMID:10689174
- REG1 (protein phosphatase regulator REG1): null, classical genetics, exponential phase cells subject to desiccation, increased survival after drying, relative to wildtype PMID:20963216; null, classical genetics, mutants grown to post-diauxic phase and then subject to desi, increased survival after drying, relative to wildtype PMID:20963216
- REG2 (protein phosphatase regulator REG2): null, classical genetics, mutants grown to post-diauxic phase and then subject to desi, increased survival after drying, relative to wildtype PMID:20963216
- RIF2 (Rif2p): overexpression, classical genetics, at least 40% higher viability the controls after dehydration stress PMID:22181064
- RIX1 (Rix1p): conditional, classical genetics, elevated temperature (33°C) PMID:23171550
- RLI1 (Fe-S cluster-binding ribosome biosynthesis protein): conditional, classical genetics, elevated temperature (33°C) PMID:23171550
- RLP7 (Rlp7p): conditional, classical genetics, elevated temperature (33°C) PMID:23171550
- ROQ1 (Roq1p): overexpression, classical genetics, desiccation at 90% RH for 14 hr PMID:21420397; overexpression, classical genetics PMID:22442684
- RPF1 (rRNA-binding ribosome biosynthesis protein RPF1): conditional, classical genetics, elevated temperature (33°C) PMID:23171550
- RPF2 (rRNA-binding ribosome biosynthesis protein RPF2): conditional, classical genetics, elevated temperature (33°C) PMID:23171550
- RPG1 (translation initiation factor eIF3 core subunit a): conditional, classical genetics, elevated temperature (33°C) PMID:23171550
- RPL5 (60S ribosomal protein uL18 RPL5): conditional, classical genetics, elevated temperature (33°C) PMID:23171550
- RPP0 (60S ribosomal protein uL10 RPP0): conditional, classical genetics, elevated temperature (33°C) PMID:23171550
- RPS13 (40S ribosomal protein uS15 RPS13): conditional, classical genetics, elevated temperature (33°C) PMID:23171550
- SDO1 (guanine nucleotide exchange factor SDO1): conditional, classical genetics, elevated temperature (33°C) PMID:23171550
- SFP1 (zinc-coordinating transcription factor SFP1): null, classical genetics PMID:23171550
- SIP18 (Sip18p): overexpression, classical genetics, desiccation at 90% RH for 14 hr PMID:21420397; overexpression, classical genetics, at least 40% higher viability the controls after dehydration stress PMID:22181064; overexpression, classical genetics PMID:22442684
- SLT2 (mitogen-activated serine/threonine-protein kinase SLT2): null, classical genetics, mutants grown to post-diauxic phase and then subject to desi, increased survival after drying, relative to wildtype PMID:20963216
- SOF1 (rRNA-processing protein SOF1): conditional, classical genetics, elevated temperature (33°C) PMID:23171550
- SPB4 (ATP-dependent RNA helicase SPB4): conditional, classical genetics, elevated temperature (33°C) PMID:23171550
- STF2 (ATPase-stabilizing factor family protein): overexpression, classical genetics PMID:22442684
- TIF11 (translation initiation complex factor eIF1A): conditional, classical genetics, elevated temperature (33°C) PMID:23171550
- UTP23 (rRNA-binding ribosome biosynthesis protein UTP23): conditional, classical genetics, elevated temperature (33°C) PMID:23171550
- YHR020W (proline--tRNA ligase): conditional, classical genetics, elevated temperature (33°C) PMID:23171550
- ZAP1 (Zap1p): null, classical genetics, mutants grown to post-diauxic phase and then subject to desi, increased survival after drying, relative to wildtype PMID:20963216
